GO term: positive regulation of circadian rhythm
Species: Sus scrofa
Database: Gene Ontology annotations
Description: Any process that activates or increases the frequency, rate or extent of a circadian rhythm behavior.
Identifier: GO:0042753
Synonyms: up regulation of circadian rhythm; up-regulation of circadian rhythm; upregulation of circadian rhythm
Parent terms: is a regulation of circadian rhythm; is a positive regulation of biological process
Regulates: positively regulates circadian rhythm
Child terms with annotated genes: positive regulation of circadian sleep/wake cycle, wakefulness (1); positive regulation of circadian sleep/wake cycle, sleep (1)
Aspect: biological process
Evidence codes: IEA electronic annotation

Genes annotated directly: involved in, IEA (7):
- FBXW11 (F-box and WD repeat domain containing 11)
- KAT5 (lysine acetyltransferase 5)
- CLOCK (clock circadian regulator)
- NKX2-1 (NK2 homeobox 1)
- BMAL2 (basic helix-loop-helix ARNT like 2)
- THRAP3 (thyroid hormone receptor associated protein 3)
- BTRC (beta-transducin repeat containing E3 ubiquitin protein ligase)

Further genes annotated to more specific terms (2):
- GHRL (ghrelin and obestatin prepropeptide)
- NLGN1 (neuroligin 1)
